# PMC9331024-12967 2022 3531 MOESM4 ESM.xlsx-DEGs-Up-regulated Genes WithoutCRS Vs CRSgrade1

Organism: Homo sapiens
Source: Enrichr library Rummagene signatures
Set type: gene sets mined from supplementary tables of open-access papers
Resource: https://rummagene.com/

Labelled up (28):
- C3 (complement C3)
- CCL17 (C-C motif chemokine ligand 17)
- CCL20 (C-C motif chemokine ligand 20)
- CD14 (CD14 molecule)
- CD276 (CD276 molecule)
- CD300C (CD300c molecule)
- CD300LF (CD300 molecule like family member f)
- CD68 (CD68 molecule)
- CMKLR1 (chemerin chemokine-like receptor 1)
- CSF2RA (colony stimulating factor 2 receptor subunit alpha)
- CXCL1 (C-X-C motif chemokine ligand 1)
- CXCL16 (C-X-C motif chemokine ligand 16)
- CXCL2 (C-X-C motif chemokine ligand 2)
- CXCL3 (C-X-C motif chemokine ligand 3)
- CXCR5 (C-X-C motif chemokine receptor 5)
- CYBB (cytochrome b-245 beta chain)
- DUSP1 (dual specificity phosphatase 1)
- FOS (Fos proto-oncogene, AP-1 transcription factor subunit)
- IFIT2 (interferon induced protein with tetratricopeptide repeats 2)
- IL17F (interleukin 17F)
- IL1B (interleukin 1 beta)
- IL33 (interleukin 33)
- JUN (Jun proto-oncogene, AP-1 transcription factor subunit)
- LNX1 (ligand of numb-protein X 1)
- MS4A4A (membrane spanning 4-domains A4A)
- MS4A4E (membrane spanning 4-domains A4E)
- PNOC (prepronociceptin)
- RARB (retinoic acid receptor beta)

Study: PMC9331024
